Organism: Mus musculus
Source: Enrichr library MGI Mammalian Phenotype Level 4 2024
Set type: genes associated with a phenotype
Resource: http://www.informatics.jax.org/

Genes (25):
- Actl7b (actin-like 7b)
- Bbs7 (Bardet-Biedl syndrome 7)
- Cep78 (centrosomal protein 78)
- Cfap206 (cilia and flagella associated protein 206)
- Cfap43 (cilia and flagella associated protein 43)
- Cfap44 (cilia and flagella associated protein 44)
- Cfap65 (cilia and flagella associated protein 65)
- Cfap69 (cilia and flagella associated protein 69)
- Cfap70 (cilia and flagella associated protein 70)
- Dnah2 (dynein, axonemal, heavy chain 2)
- Dnah8 (dynein, axonemal, heavy chain 8)
- Katnb1 (katanin p80 (WD40-containing) subunit B 1)
- Lrrc46 (leucine rich repeat containing 46)
- Mkrn2 (makorin, ring finger protein, 2)
- Mns1 (meiosis-specific nuclear structural protein 1)
- Odf2 (outer dense fiber of sperm tails 2)
- Pla2g3 (phospholipase A2, group III)
- Poc1b (POC1 centriolar protein B)
- Ppp1cc (protein phosphatase 1 catalytic subunit gamma)
- Spag17 (sperm associated antigen 17)
- Spag4 (sperm associated antigen 4)
- Spag6 (sperm associated antigen 6)
- Tnp2 (transition protein 2)
- Tssk3 (testis-specific serine kinase 3)
- Ube2b (ubiquitin-conjugating enzyme E2B)

Gene list: Abnormal Outer Dense Fiber Morphology MP:0031356
